Organism: Drosophila melanogaster
Source: Gene Ontology annotations
Aspect: biological process
Evidence codes: IBA biological aspect of ancestor; IEA electronic annotation

Genes annotated directly (5):
- CanA-14F (Calcineurin A at 14F): involved in, IEA; IBA
- CanA1 (Calcineurin A1): involved in, IEA; IBA
- CanB (Calcineurin B): involved in, IBA
- CanB2 (Calcineurin B2): involved in, IBA
- Pp2B-14D (Protein phosphatase 2B at 14D): involved in, IEA; IBA

Further genes annotated to more specific terms (1):
Wdr92

GO term: calcineurin-mediated signaling
Any intracellular signal transduction in which the signal is passed on within the cell by activation of a transcription factor as a consequence of dephosphorylation by Ca(2+)-activated calcineurin. The process begins with calcium-dependent activation of the phosphatase calcineurin. Calcineurin is a calcium- and calmodulin-dependent serine/threonine protein phosphatase with a conserved function in eukaryotic species from yeast to humans. In yeast and fungi, calcineurin regulates stress signaling and cell cycle, and sporulation and virulence in pathogenic fungi. In metazoans, calcineurin is involved in cell commitment, organogenesis and organ development and immune function of T-lymphocytes. By a conserved mechanism, calcineurin phosphatase activates fungal Crz1 and mammalian NFATc by dephosphorylation and translocation of these transcription factors to the nucleus to regulate gene expression.
Identifier: GO:0097720
Synonyms: calcineurin-mediated signalling
Parent terms: is a calcium-mediated signaling
Child terms with annotated genes: calcineurin-NFAT signaling cascade (1)
